Pongo abelii: curated Gene Ontology annotations (part 15 of 20)
Source: UniProt-GOA
Evidence codes: IC inferred by curator; IDA direct assay; ISS sequence or structural similarity; NAS non-traceable author statement; ND no data

photoreceptor inner segment (cellular component, GO:0001917)
- TMEM30A: located in, ISS
- SNAP25: located in, ISS
- CCDC66: located in, ISS

photoreceptor outer segment (cellular component, GO:0001750)
- GNA11: located in, ISS (part of retina)
- GNA14: located in, ISS (part of retina)

pi-body (cellular component, GO:0071546)
- ASZ1: located in, ISS

piccolo histone acetyltransferase complex (cellular component, GO:0032777)
- KAT5: part of, ISS
- ING3: part of, ISS

plasma membrane (cellular component, GO:0005886)
- TFRC: located in, ISS
- EEF1A1: located in, ISS
- PLA2R1: located in, ISS
- ENPP6: located in, ISS
- FGF13: located in, ISS
- VMP1: located in, ISS
- ATP1B1: located in, ISS
- ITM2B: located in, ISS
- SLC31A1: located in, ISS
- ATP1A1: located in, ISS; is active in, ISS
- AOC3: located in, ISS
- ARL4D: located in, ISS
- KCNE1: located in, ISS
- TMEM63A: located in, ISS
- KCNS1: located in, ISS
- ZDHHC5: located in, ISS
- PACC1: located in, ISS
- STX19: located in, ISS
- MMP14: located in, ISS
- FAM171A1: located in, ISS
- PRKAR1A (cAMP-dependent protein kinase type I-alpha regulatory subunit): located in, ISS
- SLC22A6: located in, ISS
- SLC38A4: located in, ISS
- RAB5B: located in, ISS
- Q5R9Q8: located in, ISS
- VAPA: located in, ISS
- DKFZp469O1635: located in, ISS
- RAF1: located in, ISS
- CXADR: located in, ISS
- CMTM6: located in, ISS
- GPM6A: located in, ISS
- OCLN (Occludin): located in, ISS
- LMBR1L: located in, ISS
- ARL6IP5: located in, ISS
- IYD: located in, ISS
- ILK: located in, ISS
- NOX4: located in, ISS
- SLC47A1: located in, ISS
- AP2S1 (AP-2 complex subunit sigma): located in, ISS
- NME1: located in, ISS
- NIPA2: located in, ISS
- ARRDC3: located in, ISS
- LRRC32: located in, ISS
- ACP3: located in, ISS (part of growth cone; part of spinal cord; part of sensory neuron of dorsal root ganglion; part of pain receptor cell)
- KCNK2: located in, ISS
- MARCHF7: located in, ISS
- FLRT3: located in, ISS
- PPIP5K1: located in, ISS
- ACTB: located in, ISS
- SERINC3: located in, ISS
- IGF1R (Tyrosine-protein kinase receptor): located in, ISS
- ADGRB2: located in, ISS
- NCS1: located in, ISS
- PANX1: located in, ISS
- SNAP25: located in, ISS
- GABRA2: located in, ISS
- DIRAS2 (GTP-binding protein Di-Ras2): located in, ISS
- RAB5C: located in, ISS
- CDC42SE2: located in, ISS
- STX1A: located in, ISS
- TREM1 (Triggering receptor expressed on myeloid cells 1): located in, ISS
- CLDN11 (Claudin-11): located in, ISS
- ITGB1BP1: located in, ISS
- FASLG (Tumor necrosis factor ligand superfamily member 6): located in, ISS
- TMEM43: located in, ISS
- PRRT2: located in, ISS
- ACE2: located in, ISS
- TAPBPL: located in, ISS
- RHCG: located in, ISS
- RALB: located in, ISS
- PKP4: located in, ISS
- CHP1: located in, ISS
- DKFZp469I0618 (Tyrosine-protein kinase receptor): located in, ISS
- ATP6V1C1 (V-type proton ATPase subunit C 1): located in, ISS
- PSEN1: located in, ISS
- DKFZp459O1729: located in, ISS
- SLC39A14: located in, ISS; located in, ISS PMID:15642354
- LYPLA1: located in, ISS
- CUL1: located in, ISS
- SLC2A3: located in, ISS
- RAB29: located in, ISS
- C3AR1 (C3a anaphylatoxin chemotactic receptor): located in, ISS
- WLS: located in, ISS
- ITM2C: located in, ISS
- CPNE6: located in, ISS
- TMED1: located in, ISS
- CLCN5: located in, ISS
- HYCC2 (Hyccin 2): located in, ISS
- DKFZp459C1015: located in, ISS
- CAPN1: located in, ISS
- MAGT1: located in, ISS
- SLC41A1: located in, ISS
- CAV1: located in, ISS
- PLP1 (Myelin proteolipid protein): located in, ISS
- PTP4A1: located in, ISS
- PIK3C2A: located in, ISS
- CCDC25: located in, ISS
- TAOK3: located in, ISS
- MPP1: located in, ISS
- GAP43: located in, ISS
- GRIA2: located in, ISS
- SLC2A5: located in, ISS
- SUMO1: located in, ISS
- VXN: located in, ISS
- TMED10: located in, ISS
- SLC16A9: located in, ISS
- SGIP1: located in, ISS
- GPM6B: located in, ISS
- GFRA2: located in, ISS
- PIK3IP1 (Phosphoinositide-3-kinase-interacting protein 1): located in, ISS
- SEPHS1: located in, ISS
- TSC22D1: located in, ISS
- SLC9B2: located in, ISS
- CLIP3: located in, ISS
- SLC44A2: located in, ISS
- DCUN1D3: located in, ISS
- GNAI1: located in, ISS
- HYAL3: located in, ISS
- ATP1A2: located in, ISS
- FXYD6 (FXYD domain-containing ion transport regulator 6): located in, ISS
- CFTR: located in, ISS
- RNF34: located in, ISS
- SLC39A9: located in, ISS
- SLC22A7: located in, ISS
- ALOX15: located in, ISS
- MAPKAP1: located in, ISS
- ATP6V1A: located in, ISS
- SLC20A1: located in, ISS
- DKFZp469M0716: located in, ISS
- CLIC4: located in, ISS
- LAMP5: located in, ISS
- FCHO2: located in, ISS
- PDIA6: located in, ISS
- C2CD5: located in, ISS
- CDH13: located in, ISS
- GRM7: located in, ISS
- UBQLN1: located in, ISS
- AQP1: located in, ISS
- P4HB: located in, ISS
- GABRG2: located in, ISS
- TCHP: located in, ISS
- ACVRL1 (Activin receptor type-1-like): located in, ISS
- ILDR1: located in, ISS
- SLC39A6: located in, ISS
- ANXA1: located in, ISS
- OPALIN: located in, ISS
- AKTIP: located in, ISS
- MME: located in, ISS
- DKFZp469D0239: located in, ISS
- GRAMD1C: located in, ISS
- VAMP8: located in, ISS
- SLC47A2: located in, ISS
- EHD1: located in, ISS
- SLC4A3: located in, ISS
- CDH1: located in, ISS
- FMR1: located in, ISS
- MAEA: located in, ISS
- PLAAT3: located in, ISS
- CD59: located in, ISS; is active in, ISS
- MAPRE1: located in, ISS
- RIC8A: located in, ISS
- TSPAN8 (Tetraspanin-8): located in, ISS
- ATP5F1A: located in, ISS
- RAP1B: located in, ISS
- ZDHHC21: located in, ISS
- HSP90AB1: located in, ISS
- TMEM59: located in, ISS
- Washc2: located in, ISS
- SMIM43: located in, ISS
- FLCN: located in, ISS
- RHOA: located in, ISS
- FZD6: located in, ISS
- SH3BGRL (Adapter SH3BGRL): located in, ISS
- MTM1: located in, ISS
- SLC43A2: located in, ISS
- DKFZp469G0520: located in, ISS
- SCAMP5: located in, ISS
- PTH1R: located in, ISS
- KCNK1: located in, ISS
- SEMA6D: located in, ISS
- VEZT: located in, ISS
- EIF4A1: located in, ISS
- SLC38A1: located in, ISS
- SGCE: located in, ISS
- PHB2: located in, ISS
- AP2M1 (AP-2 complex subunit mu): located in, ISS
- MR1: located in, ISS
- CDH2: located in, ISS
- GABRA1: located in, ISS
- CTNNA2: located in, ISS
- DKFZp469O2418: located in, ISS
- UBE2D3: located in, ISS
- CCR5: located in, ISS
- CYLD: located in, ISS
- HSPA8: located in, ISS
- TSPAN12: located in, ISS
- ITGB1: located in, ISS
- SLC7A8: located in, ISS
- PRKCA (Protein kinase C): located in, ISS
- HPN: located in, ISS
- TCAF1 (TRPM8 channel-associated factor 1): located in, ISS
- CYBRD1: located in, ISS
- ATP6V1B2: located in, ISS
- DKFZp470D2211 (Protein AMBP): located in, ISS
- RAB11A: located in, ISS
- SVIP: located in, ISS
- ESYT1: located in, ISS
- DNAJB4: located in, ISS
- SLC7A11: located in, ISS
- PJA2: located in, ISS
- DKFZp469H092: located in, ISS
- PDZK1: located in, ISS
- CLCN3: located in, ISS
- MINPP1: located in, ISS; is active in, ISS
- ENPP3: located in, ISS; is active in, ISS
- RAB8A: located in, ISS
- PARM1: located in, ISS
- CPNE3: located in, ISS
- STRA6: located in, ISS
- SPRED2: located in, ISS
- RAB10: colocalizes with, ISS
- CLDN10: located in, ISS
- FLOT1: located in, ISS
- DMTN: located in, ISS

plasma membrane raft (cellular component, GO:0044853)
- CAV2: located in, ISS PMID:15569306

platelet dense tubular network membrane (cellular component, GO:0031095)
- DMTN: located in, ISS

postsynapse (cellular component, GO:0098794)
- MKLN1: located in, ISS
- FMR1: located in, ISS

postsynaptic Golgi apparatus (cellular component, GO:0150051)
- TM9SF2: located in, ISS

postsynaptic density (cellular component, GO:0014069)
- NCS1: located in, ISS
- FMR1: located in, ISS
- SH2D5 (SH2 domain-containing protein 5): located in, ISS
- CAMK2A: located in, ISS
- ARHGEF9: located in, ISS
- PJA2: located in, ISS
- PICK1: located in, ISS

postsynaptic density membrane (cellular component, GO:0098839)
- GRIA2: located in, ISS

postsynaptic membrane (cellular component, GO:0045211)
- TRAPPC4: located in, ISS
- CLSTN3: located in, ISS
- GABRA2: located in, ISS
- GRIA2: located in, ISS
- GABRG2: located in, ISS
- FMR1: located in, ISS
- GABRA1: located in, ISS

postsynaptic specialization membrane (cellular component, GO:0099634)
- GABRG2: located in, ISS
- GABRA1: located in, ISS

potassium channel complex (cellular component, GO:0034705)
- KCNK1: part of, ISS

preribosome, large subunit precursor (cellular component, GO:0030687)
- WDR12: part of, ISS

presynapse (cellular component, GO:0098793)
- ROGDI: located in, ISS
- PRRT2: located in, ISS
- FMR1: located in, ISS

presynaptic membrane (cellular component, GO:0042734)
- FLRT3: located in, ISS
- PRRT2: located in, ISS
- FMR1: located in, ISS

proteasome accessory complex (cellular component, GO:0022624)
- PSMD1 (26S proteasome non-ATPase regulatory subunit 1): part of, ISS
- PSMD2 (26S proteasome non-ATPase regulatory subunit 2): part of, ISS
- PSMD12 (26S proteasome non-ATPase regulatory subunit 12): part of, ISS
- PSMC2: part of, ISS
- PSMD8 (26S proteasome non-ATPase regulatory subunit 8): part of, ISS

proteasome complex (cellular component, GO:0000502)
- PSMC2: part of, ISS

proteasome core complex (cellular component, GO:0005839)
- PSMA7: part of, ISS
- PSMB5: part of, ISS
- PSMA1: part of, ISS

proteasome core complex, alpha-subunit complex (cellular component, GO:0019773)
- PSMA7: part of, ISS
- PSMA1: part of, ISS

proteasome core complex, beta-subunit complex (cellular component, GO:0019774)
- PSMB5: part of, ISS

protein phosphatase 4 complex (cellular component, GO:0030289)
- PPP4R2: part of, ISS

protein phosphatase type 1 complex (cellular component, GO:0000164)
- SHOC2: part of, ISS

protein-DNA complex (cellular component, GO:0032993)
- GTF2B: part of, ISS

protein-containing complex (cellular component, GO:0032991)
- HSPD1: part of, ISS
- ACTB: part of, ISS
- MEF2C: part of, ISS
- CRYAB: part of, ISS
- LBH: part of, ISS
- PHB2: part of, ISS
- ID2: part of, ISS
- VPS72: part of, ISS
- DKFZp469H092: part of, ISS
- ATP5IF1: part of, ISS
- CDCA8: part of, ISS

proton-transporting ATP synthase complex (cellular component, GO:0045259)
- ATP5PF (ATP synthase peripheral stalk subunit F6, mitochondrial): part of, ISS
- ATP5MF (ATP synthase F(0) complex subunit f, mitochondrial): part of, ISS
- MT-ATP8 (ATP synthase F(0) complex subunit 8): part of, ISS
- ATP5PO (ATP synthase peripheral stalk subunit OSCP, mitochondrial): part of, ISS
- MT-ATP6: part of, ISS
- ATP5MG (ATP synthase F(0) complex subunit g, mitochondrial): part of, ISS
- ATP5F1C: part of, ISS
- ATP5PB (ATP synthase peripheral stalk subunit b, mitochondrial): part of, ISS
- ATP5F1A: part of, ISS
- ATP5ME (ATP synthase F(0) complex subunit e, mitochondrial): part of, ISS

pyruvate dehydrogenase complex (cellular component, GO:0045254)
- DLD: part of, ISS
- PDHB: part of, ISS
- PDHA1: part of, ISS

radial spoke stalk (cellular component, GO:0001536)
- CFAP251: colocalizes with, ISS

recycling endosome (cellular component, GO:0055037)
- LZTR1: located in, ISS
- RAB14: located in, ISS
- VPS53: located in, ISS
- SLC9B2: located in, ISS
- LAMP5: located in, ISS
- AVL9: located in, ISS
- TPP1: located in, ISS
- KCNK1: located in, ISS
- TMEM230: located in, ISS
- ITGB1: located in, ISS
- STX12: located in, ISS
- RAB11A: located in, ISS
- CLCN3: located in, ISS
- STX6: located in, ISS
- RAB10: located in, ISS

recycling endosome membrane (cellular component, GO:0055038)
- LZTR1: located in, ISS
- SLC31A1: located in, ISS
- RAP2A: located in, ISS
- CMTM6: located in, ISS
- SLC26A7: located in, ISS
- ZFYVE27: located in, ISS
- SLC9B2: located in, ISS
- CLIP3: located in, ISS
- CFTR: located in, ISS
- ATG9A: located in, ISS
- LAMP5: located in, ISS
- NSG1: located in, ISS
- EHD1: located in, ISS
- STX12: located in, ISS
- RAB11A: located in, ISS
- RAB8A: located in, ISS
- STX6: located in, ISS
- RAB10: located in, ISS

replication fork (cellular component, GO:0005657)
- HMCES: is active in, ISS
- RTF2: located in, ISS
- DKFZp468I1913: colocalizes with, ISS PMID:10490843

respiratory chain complex I (cellular component, GO:0045271)
- NDUFA9: part of, ISS
- NDUFB6: part of, ISS
- NDUFS1: part of, ISS
- NDUFS5: part of, ISS
- NDUFB8: part of, ISS
- NDUFA3: part of, ISS
- NDUFC1: part of, ISS
- NDUFS7: part of, ISS
- NDUFA5: part of, ISS
- NDUFB9: part of, ISS
- NDUFS8: part of, ISS
- NDUFB10: part of, ISS
- MT-ND4L: part of, ISS
- NDUFA8: part of, ISS
- NDUFS4: part of, ISS
- NDUFB1: part of, ISS
- NDUFB4: part of, ISS
- NDUFA10: part of, ISS
- NDUFA2: part of, ISS

respiratory chain complex II (succinate dehydrogenase) (cellular component, GO:0045273)
- SDHD: part of, ISS
- SDHA: part of, ISS

respiratory chain complex IV (cellular component, GO:0045277)
- MT-CO1: part of, ISS
- MT-CO2: part of, ISS
- MT-CO3: part of, ISS

retromer complex (cellular component, GO:0030904)
- SNX6: part of, ISS
- VPS29: part of, ISS

ribonucleoprotein complex (cellular component, GO:1990904)
- RPS3: part of, ISS
- HNRNPK: part of, ISS
- NCL (Nucleolin): part of, ISS
- HNRNPA2B1: part of, ISS
- ACTN4: part of, ISS
- ILF2: part of, ISS
- PABPC1: part of, ISS
- HSPA8: part of, ISS
- DHX9: part of, ISS

ribonucleoprotein granule (cellular component, GO:0035770)
- TDRD7: located in, ISS
- DHX30: located in, ISS
- YTHDC2: located in, ISS
- FASTKD5: located in, ISS
- FASTKD2: located in, ISS

ribosome (cellular component, GO:0005840)
- RPS29: part of, ISS
- HSPA14: colocalizes with, ISS

ripoptosome (cellular component, GO:0097342)
- RIPK1: part of, ISS
- FADD: part of, ISS
- CASP8: part of, ISS

rough endoplasmic reticulum (cellular component, GO:0005791)
- SEC62: located in, ISS
- PKM: located in, ISS
- RPS29: located in, ISS
- PLOD3: located in, ISS

rough endoplasmic reticulum membrane (cellular component, GO:0030867)
- CCDC47: located in, ISS

ruffle (cellular component, GO:0001726)
- ITGB1BP1: located in, ISS
- MKLN1: located in, ISS
- MTM1: located in, ISS
- NME2: located in, ISS

ruffle membrane (cellular component, GO:0032587)
- Pacsin1: located in, ISS
- EPS8: located in, ISS
- SH3BGRL3: located in, ISS
- C2CD5: located in, ISS

sarcolemma (cellular component, GO:0042383)
- AQP1: located in, ISS

sarcomere (cellular component, GO:0030017)
- PYROXD1: located in, ISS
- ADPRHL1: located in, ISS

sarcoplasmic reticulum (cellular component, GO:0016529)
- S100A1: located in, ISS
- MTMR12: located in, ISS

sarcoplasmic reticulum lumen (cellular component, GO:0033018)
- HSP90B1: located in, ISS

sarcoplasmic reticulum membrane (cellular component, GO:0033017)
- REEP5: located in, ISS

secretory granule membrane (cellular component, GO:0030667)
- TMED10: located in, ISS

septin complex (cellular component, GO:0031105)
- SEPTIN4: part of, ISS
- SEPTIN7: part of, ISS
- SEPTIN11 (Septin-11): part of, ISS

serine palmitoyltransferase complex (cellular component, GO:0017059)
- ORMDL3: part of, ISS
- SPTLC1: part of, ISS

signal peptidase complex (cellular component, GO:0005787)
- SEC11A: part of, ISS
- SEC11C: part of, ISS

signal recognition particle, endoplasmic reticulum targeting (cellular component, GO:0005786)
- SRP54: part of, ISS

signaling receptor complex (cellular component, GO:0043235)
- NBR1: part of, ISS

site of DNA damage (cellular component, GO:0090734)
- CUL5: located in, ISS
- RPA1: located in, ISS
- CBX3: located in, ISS

site of double-strand break (cellular component, GO:0035861)
- NBN: is active in, ISS
- RNF8: located in, ISS
- ACTR3: located in, ISS
- ARPC2: located in, ISS
- HTATSF1: is active in, ISS
- RAD17: is active in, ISS
- RPA2: colocalizes with, ISS
- STK38: is active in, ISS
- ACTR2: located in, ISS
- SLF2: located in, ISS
- ARPC5: located in, ISS

small-subunit processome (cellular component, GO:0032040)
- RPS24: part of, ISS
- RPS27: part of, ISS
- FCF1: part of, ISS
- PWP2: part of, ISS
- RPS15A: part of, ISS
- IMP4: part of, ISS
- NOP56: part of, ISS
- RPS19: part of, ISS
- RRP7A: part of, ISS
- UTP15: part of, ISS

smooth endoplasmic reticulum membrane (cellular component, GO:0030868)
- PGRMC1: located in, ISS
- SVIP: located in, ISS

sno(s)RNA-containing ribonucleoprotein complex (cellular component, GO:0005732)
- NHP2: part of, ISS

somatodendritic compartment (cellular component, GO:0036477)
- CACNG3: located in, ISS
- NSG1: located in, ISS

specific granule (cellular component, GO:0042581)
- DKFZp469D0239: located in, ISS

spectrin-associated cytoskeleton (cellular component, GO:0014731)
- DMTN: located in, ISS

sperm annulus (cellular component, GO:0097227)
- SEPTIN4: located in, ISS

sperm flagellum (cellular component, GO:0036126)
- ODF2: located in, ISS
- CCDC181: located in, ISS
- CFAP251: located in, ISS
- EFCAB6: is active in, ISS

sperm midpiece (cellular component, GO:0097225)
- ODF2: located in, ISS
- TOMM20: located in, ISS
- HYAL3: located in, ISS
- ATG16L1: located in, ISS

sperm principal piece (cellular component, GO:0097228)
- ODF2: located in, ISS
- SLC9B2: located in, ISS

spindle (cellular component, GO:0005819)
- SPICE1: located in, ISS
- TPX2: located in, ISS
- ANAPC5: located in, ISS
- CCAR2: located in, ISS
- DCUN1D5: located in, ISS
- CBX3: located in, ISS
- CCDC66: located in, ISS
- SIRT2: located in, ISS
- MAPRE1: colocalizes with, ISS
- CYLD: located in, ISS

spindle matrix (cellular component, GO:1990047)
- ZNF207: located in, ISS

spindle microtubule (cellular component, GO:0005876)
- KIF2A: colocalizes with, ISS
- BIRC5: located in, ISS
- ARL3: located in, ISS

spindle midzone (cellular component, GO:0051233)
- PKP4: located in, ISS

spindle pole (cellular component, GO:0000922)
- UMOD: located in, ISS
- CEP63: located in, ISS
- POC1B: located in, ISS
- PKP4: located in, ISS
- SBDS: located in, ISS
- KIF2A: colocalizes with, ISS
- BEX4: located in, ISS

spindle pole centrosome (cellular component, GO:0031616)
- MISP: located in, ISS

spliceosomal complex (cellular component, GO:0005681)
- CWC22: part of, ISS
- TFIP11: part of, ISS
- CWC15: part of, ISS

spliceosomal snRNP complex (cellular component, GO:0097525)
- PRPF4: part of, ISS

stereocilia ankle link (cellular component, GO:0002141)
- PDZD7: part of, ISS

stereocilia ankle link complex (cellular component, GO:0002142)
- VEZT: part of, ISS
- PDZD7: part of, ISS

stereocilium (cellular component, GO:0032420)
- EPS8: located in, ISS
- RHOC: located in, ISS
- PDZD7: located in, ISS

stereocilium bundle (cellular component, GO:0032421)
- EPS8L2: located in, ISS

stereocilium tip (cellular component, GO:0032426)
- EPS8L2: located in, ISS
- MORN4: located in, ISS

stress fiber (cellular component, GO:0001725)
- FBLIM1: located in, ISS

symbiont cell surface (cellular component, GO:0106139)
- C1R: is active in, ISS
- GBP1: is active in, ISS

synapse (cellular component, GO:0045202)
- SEPTIN4: located in, ISS
- PRRT2: located in, ISS
- PSEN1: located in, ISS
- SLITRK1: located in, ISS
- GAP43: located in, ISS
- MKLN1: located in, ISS
- MME: located in, ISS
- FMR1: located in, ISS
- SNCA: located in, ISS
- CAMK2A: located in, ISS
- Q5RE30: located in, ISS
- PJA2: located in, ISS
- ARL8B: located in, ISS
- FAM107A: located in, ISS
- LGI1: located in, ISS

synaptic cleft (cellular component, GO:0043083)
- Q5RE30: located in, ISS

synaptic membrane (cellular component, GO:0097060)
- FLRT3: located in, ISS
- KCNK1: located in, ISS

synaptic vesicle (cellular component, GO:0008021)
- PRRT2: located in, ISS
- MME: located in, ISS
- SLC30A3: located in, ISS
- TMEM230: located in, ISS

synaptic vesicle membrane (cellular component, GO:0030672)
- SLC9B2: located in, ISS

synaptonemal complex (cellular component, GO:0000795)
- RNF212B: located in, ISS

t-UTP complex (cellular component, GO:0034455)
- NOL11: part of, ISS

tRNA (m2G10) methyltransferase complex (cellular component, GO:0043528)
- TRMT11: part of, ISS

tRNA-splicing ligase complex (cellular component, GO:0072669)
- RTRAF: part of, ISS
- DDX1: part of, ISS

telomerase holoenzyme complex (cellular component, GO:0005697)
- NHP2: part of, ISS

tertiary granule (cellular component, GO:0070820)
- DKFZp469D0239: located in, ISS

tight junction (cellular component, GO:0070160)
- ILDR1: located in, ISS

trans-Golgi network (cellular component, GO:0005802)
- CLVS1: located in, ISS
- KLHL20: located in, ISS
- RAB29: located in, ISS
- TBC1D23: located in, ISS
- PIK3C2A: located in, ISS
- CCDC91: located in, ISS
- CLIP3: located in, ISS
- PREPL: colocalizes with, ISS
- SLC39A9: located in, ISS
- OPTN: located in, ISS
- ATG9A: part of, ISS
- YIPF1: located in, ISS
- GBA1: located in, ISS
- ATP2C1: located in, ISS
- TMEM230: located in, ISS
- CORO7: located in, ISS
- EIPR1: located in, ISS
- RAB10: located in, ISS

trans-Golgi network membrane (cellular component, GO:0032588)
- CLIP3: located in, ISS
- NSG1: located in, ISS
- RAB11A: located in, ISS
- STX6: located in, ISS

trans-Golgi network transport vesicle (cellular component, GO:0030140)
- SPG21: located in, ISS
- TMED10: located in, ISS

transcription elongation factor complex (cellular component, GO:0008023)
- EAF1: part of, ISS

transcription export complex (cellular component, GO:0000346)
- NXF1: colocalizes with, ISS
- SARNP: part of, ISS
- ZC3H11A: colocalizes with, ISS

transcription factor TFIID complex (cellular component, GO:0005669)
- TAF7: part of, ISS

transcription factor TFIIH core complex (cellular component, GO:0000439)
- ERCC3: part of, ISS

transcription preinitiation complex (cellular component, GO:0097550)
- RPAP2: part of, ISS
- RPRD1A: part of, ISS
- POLR2M (DNA-directed RNA polymerase II subunit GRINL1A): part of, ISS

transcription regulator complex (cellular component, GO:0005667)
- SMAD2: part of, ISS
- BMAL1: part of, ISS
- CLOCK: part of, ISS

transcription repressor complex (cellular component, GO:0017053)
- CCND1: part of, ISS
- HDAC3: part of, ISS
- MIER1: part of, ISS

transport vesicle (cellular component, GO:0030133)
- CHP1: located in, ISS

tricellular tight junction (cellular component, GO:0061689)
- ILDR1: located in, ISS

tubular endosome (cellular component, GO:0097422)
- SNX6: located in, ISS

ubiquitin ligase complex (cellular component, GO:0000151)
- RNF2: part of, ISS
- RNF40: part of, ISS
- RNF8: part of, ISS
- UBE2V1: part of, ISS
- UBE2N: part of, ISS
- ARMC8: part of, ISS
- BMI1: part of, ISS

vacuolar membrane (cellular component, GO:0005774)
- VMP1: located in, ISS

vacuolar proton-transporting V-type ATPase complex (cellular component, GO:0016471)
- ATP6AP2: part of, ISS
- VMA12: part of, ISS

vacuolar proton-transporting V-type ATPase, V0 domain (cellular component, GO:0000220)
- ATP6V0D1: part of, ISS
- ATP6AP2: part of, ISS
- ATP6V0A1: part of, ISS

vacuolar proton-transporting V-type ATPase, V1 domain (cellular component, GO:0000221)
- ATP6V1C1: part of, ISS
- ATP6V1A: part of, ISS
- ATP6V1B2: part of, ISS
- ATP6V1D: part of, ISS

vacuole-isolation membrane contact site (cellular component, GO:0120095)
- ATG16L1: located in, ISS

vesicle (cellular component, GO:0031982)
- IBSP: located in, ISS
- TRAPPC4: located in, ISS
- PRRT2: located in, ISS
- PIK3C2A: located in, ISS
- DYNC1I2: located in, ISS

vesicle membrane (cellular component, GO:0012506)
- ACP3: located in, ISS (part of growth cone; part of spinal cord; part of sensory neuron of dorsal root ganglion; part of pain receptor cell)
- CLCN3: located in, ISS

voltage-gated potassium channel complex (cellular component, GO:0008076)
- KCNE1: colocalizes with, ISS
- KCNS1: part of, ISS
- STX1A: colocalizes with, ISS
- CNTNAP2: colocalizes with, ISS

zymogen granule membrane (cellular component, GO:0042589)
- VAMP8: located in, ISS

(2S)-2-aminobutanoate:2-oxoglutarate transaminase activity (molecular function, GO:0120554)
- GOT1: enables, ISS

(3S)-3-hydroxyacyl-CoA dehydrogenase (NAD+) activity (molecular function, GO:0003857)
- EHHADH: enables, ISS

(R)-3-amino-2-methylpropionate:pyruvate transaminase activity (molecular function, GO:0047305)
- AGXT2: enables, ISS

1-acylglycerol-3-phosphate O-acyltransferase activity (molecular function, GO:0003841)
- AGPAT4: enables, ISS
- AGPAT3: enables, ISS
- ABHD5: enables, ISS

1-acylglycerophosphocholine O-acyltransferase activity (molecular function, GO:0047184)
- PRDX6: enables, ISS

1-alkyl-2-acetylglycerophosphocholine esterase activity (molecular function, GO:0003847)
- PAFAH1B3: enables, ISS
- PAFAH1B2: enables, ISS

1-phosphatidylinositol-3-kinase activity (molecular function, GO:0016303)
- PIK3C2A: enables, ISS

1-phosphatidylinositol-4,5-bisphosphate 3-kinase activity (molecular function, GO:0046934)
- PIK3C2A: enables, ISS

1-phosphatidylinositol-4-phosphate 3-kinase activity (molecular function, GO:0035005)
- PIK3C2A: enables, ISS

1-phosphatidylinositol-4-phosphate 5-kinase activity (molecular function, GO:0016308)
- PIP4K2C: enables, ISS

1-phosphatidylinositol-5-phosphate 4-kinase activity (molecular function, GO:0016309)
- PIP4K2C: enables, ISS

15-hydroxyprostaglandin dehydrogenase (NADP+) activity (molecular function, GO:0047021)
- CBR1: enables, ISS

15-hydroxyprostaglandin-D dehydrogenase (NADP+) activity (molecular function, GO:0047020)
- CBR1: enables, ISS
- AKR1C3: enables, ISS

15-oxoprostaglandin 13-reductase [NAD(P)+] activity (molecular function, GO:0047522)
- PTGR2: enables, ISS

17-alpha,20-alpha-dihydroxypregn-4-en-3-one dehydrogenase [NAD(P)+] activity (molecular function, GO:0047006)
- AKR1C1: enables, ISS

17-beta-hydroxysteroid dehydrogenase (NADP+) activity (molecular function, GO:0072582)
- AKR1C3: enables, ISS
- AKR1C1: enables, ISS

2',3'-cyclic-nucleotide 3'-phosphodiesterase activity (molecular function, GO:0004113)
- CNP: enables, ISS

2'-5'-oligoadenylate synthetase activity (molecular function, GO:0001730)
- DKFZp459F079: enables, ISS

2,4-dienoyl-CoA reductase (NADPH) activity (molecular function, GO:0008670)
- DECR2: enables, ISS

2-(3-amino-3-carboxypropyl)histidine synthase activity (molecular function, GO:0090560)
- DPH2: contributes to, ISS

2-methoxy-6-polyprenyl-1,4-benzoquinol methyltransferase activity (molecular function, GO:0008425)
- COQ5: enables, ISS (has input 2-decaprenyl-6-methoxyhydroquinone; has output 2-decaprenyl-6-methoxy-3-methylhydroquinone; part of ubiquinone biosynthetic process)

2-methylbutanoate-CoA ligase activity (molecular function, GO:0043759)
- ACSM3: enables, ISS

2-oxoglutaramate amidase activity (molecular function, GO:0106008)
- NIT2: enables, ISS

3' overhang single-stranded DNA endonuclease activity (molecular function, GO:1990599)
- ASTE1: enables, ISS
- SND1: enables, ISS

3'-5' DNA helicase activity (molecular function, GO:0043138)
- ERCC3: enables, ISS
- RECQL: enables, ISS
- DHX9: enables, ISS

3'-5' DNA/RNA helicase activity (molecular function, GO:0033679)
- DHX9: enables, ISS

3'-5' RNA helicase activity (molecular function, GO:0034458)
- YTHDC2: enables, ISS
- DHX9: enables, ISS

3'-5'-DNA exonuclease activity (molecular function, GO:0008296)
- NME1: enables, ISS (occurs in nucleus)

3'-5'-RNA exonuclease activity (molecular function, GO:0000175)
- PNPT1: enables, ISS
- DIS3L: enables, ISS

3'-phosphoadenosine 5'-phosphosulfate transmembrane transporter activity (molecular function, GO:0046964)
- SLC35B3: enables, ISS

3-alpha-hydroxysteroid 3-dehydrogenase [NAD(P)+] activity (molecular function, GO:0140169)
- AKR1C3: enables, ISS
- AKR1C1: enables, ISS

3-beta-hydroxy-5-beta-steroid dehydrogenase (NADP+) activity (molecular function, GO:0033703)
- AKR1C1: enables, ISS
- DHRS4: enables, ISS

3-beta-hydroxysteroid 3-dehydrogenase (NADP+) activity (molecular function, GO:0000253)
- AKR1C1: enables, ISS

3-hydroxyacyl-CoA dehydratase activity (molecular function, GO:0018812)
- EHHADH: enables, ISS

3-hydroxyisobutyrate dehydrogenase activity (molecular function, GO:0008442)
- HIBADH: enables, ISS

3-methylbutanoyl-CoA dehydrogenase activity (molecular function, GO:0008470)
- IVD: enables, ISS

3-sulfino-L-alanine: proton, glutamate antiporter activity (molecular function, GO:0000514)
- SLC25A12: enables, ISS (occurs in mitochondrial inner membrane); enables, ISS

4 iron, 4 sulfur cluster binding (molecular function, GO:0051539)
- RSAD2: enables, ISS
- DPH2: enables, ISS

4-trimethylammoniobutyraldehyde dehydrogenase (NAD+) activity (molecular function, GO:0047105)
- ALDH9A1: enables, ISS

5'-(N(7)-methylguanosine 5'-triphospho)-[mRNA] hydrolase activity (molecular function, GO:0140933)
- DCP2: enables, ISS
- DCP1B: enables, ISS
- NUDT5: NOT enables, ISS
- NUDT4 (Diphosphoinositol polyphosphate phosphohydrolase 2): NOT enables, ISS

5'-3' DNA exonuclease activity (molecular function, GO:0035312)
- PLD3: enables, ISS

5'-3' RNA exonuclease activity (molecular function, GO:0004534)
- PLD3: enables, ISS

5'-3' RNA polymerase activity (molecular function, GO:0034062)
- POLR1B: enables, ISS

5'-3' exonuclease activity (molecular function, GO:0008409)
- XRN2: enables, ISS

5'-nucleotidase activity (molecular function, GO:0008253)
- ACP3: enables, ISS
- NT5C2: enables, ISS; enables, ISS (has input 5'-xanthylate(2-)); enables, ISS (has input 2'-deoxyguanosine 5'-monophosphate(2-))

5-alpha-androstane-3-beta,17-beta-diol dehydrogenase (NADP+) activity (molecular function, GO:0047024)
- AKR1C3: enables, ISS
- AKR1C1: enables, ISS

5-aminolevulinate synthase activity (molecular function, GO:0003870)
- ALAS2: enables, ISS
- ALAS1: enables, ISS

5-diphosphoinositol pentakisphosphate 1-kinase activity (molecular function, GO:0033857)
- PPIP5K1: enables, ISS
- PPIP5K2: enables, ISS

5-hydroxymethyl-dUMP N-hydrolase activity (molecular function, GO:0070694)
- DCTD: enables, ISS (has input 5-hydroxymethyldeoxycytidylate(2-); has output 5-hydroxymethyluridine-2'-deoxy-5'-phosphate(2-))

6-phosphofructo-2-kinase activity (molecular function, GO:0003873)
- PFKFB3 (6-phosphofructo-2-kinase/fructose-2,6-bisphosphatase 3): enables, ISS
- PFKFB2: enables, ISS

6-phosphofructokinase activity (molecular function, GO:0003872)
- PFKL: enables, ISS
- PFKP (ATP-dependent 6-phosphofructokinase, platelet type): enables, ISS
- PFKM (ATP-dependent 6-phosphofructokinase, muscle type): enables, ISS

7S RNA binding (molecular function, GO:0008312)
- SRP54: enables, ISS

8-oxo-dGDP phosphatase activity (molecular function, GO:0044715)
- NUDT5: enables, ISS

9,10 (9', 10')-carotenoid-cleaving dioxygenase activity (molecular function, GO:0010437)
- BCO2: enables, ISS
